Organism: Homo sapiens
Source: GenCC gene-disease validity submissions

Genes (2):
- GUCY2C (guanylate cyclase 2C): supportive (autosomal dominant, Orphanet) PMID:25994218
- SLC9A3 (solute carrier family 9 member A3): supportive (autosomal dominant, Orphanet) PMID:26358773

Disease: congenital sodium diarrhea
Identifier: MONDO:0015170
